GO term: positive regulation of TOR signaling
Species: Rattus norvegicus
Database: Gene Ontology annotations
Description: Any process that activates or increases the frequency, rate or extent of TOR signaling.
Identifier: GO:0032008
Synonyms: positive regulation of target of rapamycin signaling pathway; positive regulation of target of rapamycin signalling pathway; positive regulation of TOR signaling pathway; positive regulation of TOR signalling pathway; up regulation of TOR signaling pathway; up-regulation of TOR signaling pathway
Parent terms: is a regulation of TOR signaling; is a positive regulation of intracellular signal transduction
Regulates: positively regulates TOR signaling
Child terms with annotated genes: positive regulation of TORC1 signaling (62); positive regulation of TORC2 signaling (8)
Aspect: biological process
Evidence codes: IBA biological aspect of ancestor; IDA direct assay; IEA electronic annotation; IMP mutant phenotype; ISO sequence orthology; ISS sequence or structural similarity

Genes annotated directly (13):
- Akt3 (AKT serine/threonine kinase 3): acts upstream of or within, ISO
- Flcn (folliculin): acts upstream of or within, ISO | involved in, ISS; IEA; ISO
- Gas6 (growth arrest specific 6): involved in, IDA PMID:18374201
- Kdr (kinase insert domain receptor): involved in, IMP PMID:18221855
- Lamtor1 (late endosomal/lysosomal adaptor, MAPK and MTOR activator 1): involved in, IEA; ISS; ISO
- Lamtor1l1 (late endosomal/lysosomal adaptor, MAPK and MTOR activator 1 like 1): involved in, IEA; ISS; ISO
- Lamtor3 (late endosomal/lysosomal adaptor, MAPK and MTOR activator 3): involved in, ISS; IEA; ISO
- Lamtor4 (late endosomal/lysosomal adaptor, MAPK and MTOR activator 4): involved in, IEA; IBA; ISO
- Lep (leptin): involved in, ISS; IEA; ISO
- Rragc (Ras-related GTP binding C): involved in, IEA
- Rragd (Ras-related GTP binding D): involved in, IEA
- Sec13 (SEC13, nuclear pore and COPII component): involved in, IBA
- Tbk1 (TANK-binding kinase 1): involved in, IEA

Genes annotated directly: involved in, ISO (10):
F10, Mlst8, Lin28a, Trem2, Reln, Lamtor5, Rraga, Ccl5, F3, Xbp1

Genes annotated directly: involved in, IEA; ISO (7):
F7, Fnip1, Lamtor2, Rictor, Rptor, Smcr8, Wdr24

Genes annotated directly: involved in, ISS; ISO (7):
- Arf5 (ARF GTPase 5)
- Golph3 (golgi phosphoprotein 3)
- Hdac3 (histone deacetylase 3)
- Htr6 (5-hydroxytryptamine receptor 6)
- Rheb (Ras homolog, mTORC1 binding)
- Rragb (Ras-related GTP binding B)
- Slc38a9 (solute carrier family 38, member 9)

Further genes annotated to more specific terms (48):
Pih1d1, Gpr137b, Ogt, Pim1, Seh1l, Sesn2, Atp6v1e1, Gpr137c, Fnip2, Syk, Otud7b, Gpr155, Nckap1l, Shq1, Ep300, Sik3, Srms, Rnf167, Foxp1, Castor1, Akt1, Rps6kb1, Mios, Samtor, Atp6ap1,
Otub1, Lars1, Usp9x, Cul3, Otud5, Atp6v0c, Atp6v1d, Stambpl1, Klhl22, Wdr59, Rbx1, Usp32, Atp6v0d1, Pip4p1, Csnk1a1, Atp6v1a, Usp4, Prmt1, Mat2a, Clec16a, Rhebl1, Ctns, Src
